# immunodeficiency 31B

Organism: Xenopus tropicalis
Source: Alliance of Genome Resources disease annotations
Evidence codes: IEA electronic annotation

A primary immunodeficiency disease characterized by impaired cellular responses to interferons A, B, and G resulting increased susceptibility to mycobacteria, Salmonella, and viruses that has material basis in homozygous or compound heterozygous mutation in the STAT1 gene on chromosome 2q32.2.

Associated genes (1):
- stat1 (signal transducer and activator of transcription 1): implicated via orthology, IEA based on STAT1 (Hsa)

Identifier: DOID:0111944
Synonyms: IMD31B; IMMUNODEFICIENCY 31B, MYCOBACTERIAL AND VIRAL INFECTIONS, AUTOSOMAL RECESSIVE; predisposition to severe viral infection due to STAT1 deficiency; STAT1 deficiency, autosomal recessive; susceptibility to viral and mycobacterial infections due to STAT1 deficiency
Parent terms: is a autosomal recessive disease; is a primary immunodeficiency disease; is a Mycobacterium Infections; is a viral infectious disease
